PMC7349809 F1
Homo sapiens, Enrichr library PFOCR Pathways 2023

Study: PMC7349809
Set type: genes read from a pathway figure of a published paper
Resource: https://pfocr.wikipathways.org/

Genes (13):
IFNAR1, IFNAR2, IRF3, IRF7, IRF9, JAK1, MAVS, STAT1, STAT2, TANK, TBK1, TRAF3, TYK2
